# 15273739-SuppTable2

Organism: Homo sapiens
Source: Harmonizome dataset GeneSigDB Published Gene Signatures
Set type: PubMedID
Association: gene-PubMedID associations by PubMedID of publication reporting gene signature
Measurement: association by data aggregation

Genes (1208):
A1BG, A2M, AAK1, ABCA1, ABCA5, ABCB6, ABCC1, ABCD3, ABHD14B, ABHD6, ABLIM1, ABRACL, ACAA1, ACAD8, ACAP1, ACO1, ACOT2, ACOX1, ACOX3, ACSS1, ACSS2, ACTA1, ACTR8, ACVR2A, ACVR2B,
ACYP2, ADAM11, ADAM12, ADAM15, ADAM21, ADAMTS5, ADCK2, ADCY7, ADCYAP1R1, ADGRG2, ADH1A, ADH1C, ADIPOR2, ADIRF, ADRA1B, ADRA1D, ADSS1, AFDN, AFF4, AGAP1, AGPS, AGR2, AGXT2, AHNAK, AIFM2,
AKR1B10, AKR1C2, AKR1C3, AKR1C4, AKR7A2, ALAS1, ALDH1A1, ALDH3A1, ALDH3A2, ALDOB, ALPI, ALPK3, AMER2, ANGPT2, ANKH, ANKRD44, ANO2, ANPEP, ANXA7, AP1B1, AP1G1, AP1G2, APBB2, APLN, AQP2,
AQP6, ARAF, ARFGAP1, ARFIP1, ARFIP2, ARHGAP26, ARHGEF40, ARID4A, ARID4B, ARMC12, ARMH4, ARPC1A, ARPIN, ARPP19, ARSB, ASB13, ASB7, ASNS, ASPHD2, ASPM, ASPRV1, ASPSCR1, ATF1, ATF4, ATF7IP,
ATP11B, ATP2A1, ATP2A3, ATP4B, ATP5ME, ATP5PO, ATP6V0A1, ATP6V0A2, ATP6V1B1, ATP6V1C2, ATRX, AUH, B3GALT4, B3GNT3, BAD, BAZ2B, BCAR3, BCAT2, BCHE, BCL11B, BCL2L14, BCL2L15, BCR, BFAR, BFSP1,
BICDL1, BIRC6, BIVM, BLNK, BLVRB, BLZF1, BMP3, BNC2, BNIP1, BOD1, BORCS8-MEF2B, BPI, BPTF, BRAF, BRCA2, BRD10, BTBD16, BYSL, C18orf32, C1orf115, C1orf53, C2CD2L, C2CD3, C2CD4B, C5,
C8A, CA2, CA5B, CAB39, CACNG1, CAMK2D, CAMKK2, CAMTA1, CAPN2, CARINH, CARS1, CASKIN1, CAV1, CBLB, CBLIF, CCDC138, CCDC14, CCDC15, CCKBR, CCL13, CCL25, CCND1, CCND2, CCNDBP1, CCNF,
CCNG1, CCNI, CCR7, CCR9, CCT6B, CD2, CD28, CD2AP, CD3G, CD59, CD79A, CD80, CD8B, CDC14B, CDC23, CDC42BPA, CDC42BPB, CDC42EP1, CDC42EP3, CDH11, CDH4, CDIPT, CDK12, CDK13, CDKN2C,
CDKN2D, CDS1, CEACAM4, CELF2, CENPI, CEP20, CEP41, CEP72, CEP78, CERS1, CETP, CFAP299, CFC1, CFLAR, CHAF1B, CHCHD3, CHD5, CHGA, CHIC2, CHKA, CHPT1, CHRNA2, CHRNA5, CIMAP3, CKAP4,
CLCN7, CLEC16A, CLIP2, CLK3, CLN5, CLPS, CLU, CLVS1, CNP, COA5, COA6, COL4A3, COL9A1, COPB2, COPS3, COQ4, COQ8A, COQ8B, COXFA4L3, CPA2, CPD, CPEB4, CPT1A, CPT1C, CRADD,
CREB5, CRIPAK, CRISP3, CSDC2, CSF2RA, CSF3, CSMD1, CSNK2A2, CST7, CSTF1, CTLA4, CTNNA1, CTNNA2, CTNNBL1, CTSK, CTSS, CUL2, CX3CL1, CXCL17, CYB561D2, CYB5A, CYP2C18, CYP2S1, CYP3A5, CYP3A7,
CYSTM1, DAO, DAPL1, DBNL, DCAF5, DCAF7, DCC, DCT, DDIAS, DDIT4, DDX3Y, DEAF1, DEF6, DEFA6, DENND2B, DGKA, DGKG, DHCR24, DHDDS, DHODH, DHPS, DHRS3, DHRS7, DHX29, DHX35,
DHX57, DHX8, DIO3, DNAJA3, DNAJB2, DNAJB5, DNAJB8, DNAJC10, DNAJC13, DNAJC16, DNAJC19, DNM2, DNMBP, DOCK4, DPF3, DRG2, DSP, DYNC1LI2, DYRK1A, E2F1, ECI2, ECSIT, EDNRA, EEIG1, EEIG2,
EFEMP1, EFNA5, EHD1, EIF2B1, EIF4G3, ELL3, EMC7, ENAH, ENOSF1, ENPP1, ENTPD2, EP400, EPB41, EPHX2, EPS15, EPS8L1, ERBIN, ERCC3, ERCC5, ERG, ERI1, ERLEC1, ERO1B, ESR2, ESRP1,
ETNK1, EVA1C, EYA3, EZH1, F2, FABP1, FABP3, FAM120AOS, FAM120B, FAM131B, FAM13B, FAM171A1, FAM20C, FAM3B, FAM3D, FAP, FBP1, FBXW4, FCER2, FCGBP, FCN3, FEM1C, FER, FGD6, FGF19,
FHL2, FKBP2, FKBP5, FLNB, FNDC3B, FOSL2, FOXD1, FOXK2, FOXO1, FOXO3, FPR2, FRAS1, FRY, FXR2, FXYD3, FZD10, GABBR1, GABRA4, GABRG3, GADD45A, GADD45GIP1, GALE, GALNT10, GALNT2, GALNT5,
GALNT6, GASK1B, GATAD2A, GBP1, GCKR, GDAP1L1, GDPD3, GEM, GFRA2, GID4, GIGYF1, GKN1, GLI3, GLUD1, GLYCTK, GMDS, GNAI2, GNAL, GNAQ, GOLGA3, GOLM1, GON4L, GOSR1, GPA33, GPAT3,
GPER1, GPRC5C, GRAMD1A, GRIN2A, GRIN2B, GRIN2D, GRM7, GRM8, GSN, GSTA1, GSTA3, GSTT2, GTF3C4, GYPB, GYPE, H1-0, H4C15, HABP2, HACL2, HADH, HAUS6, HBA1, HCN3, HCRTR1, HCRTR2,
HDAC7, HDAC9, HDHD3, HECTD1, HELQ, HERC1, HES1, HEXA, HIF1AN, HIP1R, HIPK2, HK1, HMGB3, HMGCL, HMGCS2, HNF4A, HOXA10, HOXA2, HOXB6, HOXC13, HPCAL1, HPGD, HRG, HSD11B1L, HSD17B2,
HSPA13, HTATSF1, HTR2A, HTR5A, HYAL3, HYI, IBSP, ICAM1, ID2, IDE, IDS, IFI27, IFI27L1, IFT88, IGFBP2, IGHM, IGHMBP2, IGIP, IHH, IK, IL1R2, IL2RG, IL7, IMPA1, IMPA2,
INF2, INHA, INPP5A, INPP5E, INSR, IPPK, IRF3, IRS4, ITGA2B, ITGA8, ITGB5, ITIH1, ITPA, ITPKB, ITPR2, ITPR3, ITPRIPL2, ITSN1, JADE1, JCHAIN, JUN, KANK2, KANSL1L, KAT2B, KCNB2,
KCNC4, KCNIP3, KCNJ16, KCNK1, KCNQ2, KCNS1, KCNT2, KCTD15, KCTD4, KIAA0319L, KIF9, KIN, KITLG, KLC1, KLF3, KLF6, KLHL42, KMT2A, KMT2E, KMT5B, KPLCE, KPNA5, KRT20, KRT4, KRT71,
LAMTOR1, LATS2, LCE2B, LDB3, LDHB, LEMD3, LGALS2, LGALS9, LIF, LIG1, LIG3, LILRA3, LIME1, LIMK1, LIMK2, LIMS1, LIN7A, LMBR1, LMLN, LMO3, LMO4, LMO7, LOX, LOXL2, LPAR2,
LRCH3, LRFN4, LRP2, LRP8, LRRC40, LRRC8C, LRRN3, LSM4, LSM6, LSS, LTBP1, LTBP2, LTF, LY96, LYPD6B, LYST, LYZL4, MACO1, MADD, MAEL, MAGEA2, MAGEB3, MAGI1, MAL, MAN2B1,
MANBA, MANF, MAP3K12, MAP3K13, MAP3K4, MAP6, MAP7D2, MAPK3, MAPK9, MARCKS, MARVELD2, MASP2, MB21D2, MBOAT1, MBOAT2, MBP, MCC, MCM3AP, MCU, MCUR1, MDH1B, MECOM, MED1, MED13L, MEF2A,
MEIS1, MEIS2, MEX3A, MGAT4A, MICA, MICAL1, MID2, MIER1, MKNK1, MKNK2, MLLT10, MLPH, MMP12, MMP19, MOG, MOGS, MON1A, MORN3, MOXD1, MPC1, MPDU1, MRPL27, MRPL9, MT1E, MT1X,
MT2A, MTARC2, MTCL3, MTFMT, MTHFD1L, MTMR11, MTRFR, MTURN, MUC1, MUC5B, MUC6, MUSTN1, MVP, MX1, MXD4, MYEOV, MYH3, MYH7, MYO16, MYOF, MYRF, MYRIP, MZT1, N4BP2L2, NAA16,
NADSYN1, NAGK, NAXD, NBR1, NCBP3, NCOA3, NCOR1, NDN, NDRG1, NDUFA10, NDUFS1, NDUFS2, NECTIN2, NECTIN3, NEDD4L, NEURL1, NFASC, NFAT5, NFKBIA, NFX1, NHERF2, NIF3L1, NIPAL3, NKAIN1, NKRF,
NKX2-5, NLRC5, NOTCH2NLA, NPAS1, NPAT, NPEPPS, NPY4R, NQO1, NR2F2, NR3C2, NSMCE2, NSUN3, NT5C3A, NT5C3B, NTM, NUCB1, NUCB2, NUDT7, NUP133, NUPR1, OAF, OAT, OGDH, OGFOD1, OLIG2,
OPCML, OSBPL11, OSBPL3, OSGEP, OTUD1, OTUD7B, OXNAD1, P2RX4, P2RY1, P4HB, P4HTM, PABPC1L, PAIP2, PAK1, PALLD, PAPPA, PAPSS1, PAQR8, PARM1, PARP16, PAWR, PAX2, PBX1, PBX3, PCDH17,
PCDH9, PCDHA6, PCNX1, PCP4L1, PCSK1, PCSK6, PCYT1A, PDCD4, PDE3A, PDE4A, PDGFA, PDLIM5, PDXDC1, PDZK1, PDZK1IP1, PEX12, PEX19, PF4, PGA3, PGC, PGD, PGF, PGM2L1, PGR, PHF1,
PHF20, PHKG2, PHYHIP, PHYHIPL, PIGN, PIGP, PIK3C3, PIK3R1, PINK1, PIP4K2C, PJA2, PKP3, PLAC8, PLEKHG5, PLXND1, PMM1, POC5, POGK, POGZ, POLDIP3, POLR2E, POLR3C, POMC, PPARA, PPARG,
PPFIBP2, PPIG, PPIL6, PPM1A, PPP1CB, PPP1R1A, PPP1R9A, PPP2R5A, PPP3CC, PPP5C, PRDM2, PRDM4, PREX1, PRICKLE1, PRICKLE2, PRKCA, PRKCE, PRM1, PRM2, PRMT2, PRPF40A, PRR4, PRRG1, PRRT1, PRSS8,
PSCA, PSMB2, PSMC2, PSME3, PTGES3, PTGFR, PTGR3, PTK6, PTPN18, PTPN21, PTPRJ, PTPRM, PTRHD1, PTTG1IP, PUM3, PURA, PXDC1, PXMP2, QKI, QSOX1, RAB27A, RAB27B, RAB32, RAB35, RAB3D,
RAB5C, RAB8A, RAG1, RALGAPA2, RANGAP1, RAP2A, RAP2B, RASGRF1, RBFOX2, RBL1, RBM25, RBM6, RBMX2, RBP7, RC3H2, RDX, REG1A, REG1B, REG3A, RENBP, RET, RETSAT, RFC5, RFXAP, RGCC,
RGS16, RGS8, RHBDF1, RHBDL1, RHCE, RHO, RHOBTB1, RHOBTB3, RHOF, RHOJ, RHPN2, RIOK3, RLIM, RNASE1, RNF103, RNF128, RNF144B, RNF166, RNF175, RNF213, RNF40, RPA4, RPL10, RRAGB, RRBP1,
RRH, RUFY1, RXRA, S100A3, S100P, S1PR1, SAMD4A, SAP30, SAR1A, SAXO5, SBF2, SCAMP2, SCAND2P, SCD5, SCG5, SCN2B, SCN4A, SDCBP, SDCBP2, SEC11C, SEC22C, SEC23IP, SEC24D, SECTM1, SEMA3B,
SEMA4A, SENP7, SEPTIN4, SERPINA7, SERPINB1, SERPINI1, SETD1A, SETD5, SEZ6, SEZ6L2, SFSWAP, SGK1, SH2D4A, SH3BGRL2, SH3GL1, SH3RF1, SH3RF2, SHBG, SHROOM3, SI, SIDT2, SINHCAF, SIPA1L1, SIRT4, SKI,
SLC1A2, SLC22A1, SLC22A15, SLC22A16, SLC22A23, SLC22A4, SLC25A1, SLC25A11, SLC25A14, SLC25A20, SLC25A4, SLC27A3, SLC29A2, SLC30A10, SLC35D2, SLC35F3, SLC35G6, SLC44A4, SLC49A4, SLC4A1AP, SLC5A5, SLC60A1, SLC61A1, SLC66A3, SLC6A8,
SLC75A1, SLC7A11, SLC7A8, SLC9A1, SLFN12, SLU7, SMAD1, SMAD2, SMAD4, SMAP2, SMC4, SMIM7, SMPD1, SMPD2, SNAP23, SNAPC3, SNX14, SNX2, SORBS2, SORL1, SOX2, SP100, SPAG6, SPATA13, SPATA24,
SPATS2L, SPECC1, SPEF1, SPMIP8, SPZ1, SQSTM1, SRF, SRP19, SRPK2, SRPX, SRRM3, SRRT, SRSF4, SSTR5, SSX2IP, ST7L, ST8SIA1, STAC, STAR, STAT3, STAU2, STK24, STK38, STOX2, STRADB,
STX10, STYX, SUCLG2, SUN1, SUV39H1, SVOP, SYK, SYNE4, SYNJ1, SYNJ2BP, SYTL1, SYTL2, SYTL5, TACC3, TACO1, TADA2A, TAF13, TAF5L, TAGLN, TAGLN2, TAL1, TAPBP, TASOR, TATDN1, TAX1BP3,
TBC1D22A, TBC1D2B, TBC1D4, TBCB, TBCD, TBK1, TBXAS1, TCF19, TCIRG1, TCN1, TEDC1, TEF, TENT5A, TENT5C, TES, TET3, TEX10, TFF1, TFF2, TFR2, THAP7, THBS2, THRA, THSD4, TIMM17A,
TJP2, TJP3, TK2, TKFC, TLE2, TLN1, TM4SF5, TM9SF3, TMBIM1, TMEM116, TMEM167A, TMEM18, TMEM181, TMEM200B, TMEM223, TMEM245, TMEM263, TMEM37, TMEM60, TMSB4X, TMT1A, TNFSF13, TNIK, TNIP1, TNPO1,
TNRC6B, TNS2, TOB2, TOX4, TP53, TPD52, TPM1, TPM2, TRADD, TRAPPC13, TREML1, TRIB1, TRIM41, TRIM9, TRIQK, TSC2, TSC22D1, TSC22D3, TSGA10, TSPAN1, TSPO, TST, TTC17, TTC3, TTC39A,
TUBD1, TXN2, UAP1, UBASH3B, UBE2G1, UBE4A, UBL3, UBOX5, UGCG, UGT1A1, UGT8, ULK4, USO1, USP11, USP3, USP33, USP4, USP54, UTY, VILL, VMP1, VPS13A, VPS26C, VPS33A, VPS35L,
VPS50, VPS9D1, VSIG2, VSIR, VSNL1, VWA1, VWA3B, WAS, WBP1L, WBP2, WDFY2, WDR27, WNT8B, WSB1, WTAP, XBP1, XK, XPA, XPOT, YKT6, YPEL5, YWHAH, ZAP70, ZBTB16, ZBTB20,
ZBTB21, ZBTB43, ZBTB7A, ZBTB7C, ZC3H7B, ZCCHC2, ZCCHC7, ZFHX4, ZFYVE1, ZG16B, ZNF133, ZNF143, ZNF16, ZNF175, ZNF20, ZNF226, ZNF266, ZNF320, ZNF331, ZNF385B, ZNF396, ZNF415, ZNF460, ZNF467, ZNF582,
ZNF599, ZNF609, ZNF652, ZNHIT1, ZNHIT3, ZP2, ZSWIM3, ZZEF1

Study: PMID:15273739
Link: http://genesigdb.org/genesigdb/signaturedetail.jsp?signatureId=15273739-SuppTable2
